microRNA set: response to unfolded protein (GO:0006986)
Species: Mus musculus
Database: miEAA, GO Annotations indirect mature

microRNAs (9):
mmu-miR-100-5p mmu-miR-1a-3p mmu-miR-205-5p mmu-miR-329-3p mmu-miR-362-3p mmu-miR-5123 mmu-miR-9-5p mmu-miR-99a-5p mmu-miR-99b-5p
